Disease: retinal cone dystrophy 4
Species: Mus musculus
Database: Alliance of Genome Resources disease annotations
Description: A cone dystrophy that has material basis in homozygous mutation in the CACNA2D4 gene on chromosome 12p13.
Identifier: DOID:0081023
Synonyms: CACNA2D4-RELATED CONDITION; CACNA2D4-RELATED DISORDERS; CACNA2D4-RELATED RETINOPATHY; RCD4
Parent terms: is a cone dystrophy; is a retinitis pigmentosa
Evidence codes: IEA electronic annotation

Associated genes (1):
- Cacna2d4 (calcium channel, voltage-dependent, alpha 2/delta subunit 4): implicated via orthology, IEA based on CACNA2D4 (Hsa)
